3-demethoxyubiquinone 3-hydroxylase (NADH) activity
Homo sapiens, Gene Ontology annotations

Catalysis of the reaction: a 5-methoxy-2-methyl-3-(all-trans-polyprenyl)benzoquinone + NADH + O2 = a 3-demethylubiquinone + NAD+ + H2O.

Identifier: GO:0160224
Synonyms: 5-methoxy-2-methyl-3-(all-trans-polyprenyl)benzoquinone,NADH:oxygen oxidoreductase (5-hydroxylating) activity
Parent terms: is a oxidoreductase activity, acting on paired donors, with incorporation or reduction of molecular oxygen, NAD(P)H as one donor, and incorporation of one atom of oxygen
Aspect: molecular function
Evidence codes: EXP inferred from experiment; IBA biological aspect of ancestor; IDA direct assay; IEA electronic annotation

Genes annotated directly (1):
- COQ7 (coenzyme Q7, hydroxylase): enables, EXP PMID:23445365; IDA (has input CHEBI:231829; has input CHEBI:231825; part of ubiquinone biosynthetic process) PMID:38425362; IEA; IBA
